Organism: Mus musculus
Source: DoRothEA, low-confidence levels D and E
Confidence scale: A (highest, curated) to E (lowest, predicted from motifs or co-expression)

Confidence E, positive mode of regulation (352):
6030458C11Rik, Abcf1, Abraxas2, Ado, Ago3, Airim, Amer1, Ap3m1, Ap4e1, Ap5m1, Apc, Aqr, Arcn1, Arid1a, Asb7, Asxl2, Atg16l1, Bag5, Baz1b, Blcap, Brap, Brd3, Brd7, Brpf1, Btbd7,
Bud13, Camsap1, Cbll1, Ccdc174, Cdc23, Cdc5l, Cdk12, Cdk13, Cdkn2aip, Cep76, Cers2, Champ1, Chd8, Cnot1, Cnot10, Cog2, Cog3, Coil, Cpsf2, Crcp, Crkl, Crnkl1, Cstf1, Ctcf, Cul2,
Cul3, D17H6S53E, Dcaf10, Dcaf17, Dcaf7, Dcp1a, Dctn5, Ddx20, Ddx31, Ddx52, Dffa, Dhx29, Dhx8, Dhx9, Dnajc16, Dnal1, Dolpp1, Dpf2, Dync1li1, Eif1ad, Eif4enif1, Eif4g2, Elavl1, Elp3, Ercc4,
Exoc2, Eya3, Fam168a, Fam220a, Fam222b, Fam98a, Farp2, Fbxo28, Fbxo45, Fbxw11, Fem1a, Fem1al, Fitm2, Ftsj3, G3bp1, Gapvd1, Gatc, Gcc1, Gemin5, Gid4, Gigyf2, Git2, Gle1, Glyr1, Gmeb1,
Gmps, Gosr1, Gpatch11, Gpn2, Gtf3c4, Harbi1, Heatr1, Hectd1, Hnrnpul2, Homez, Ice1, Ift54, Ipo11, Ipo13, Isg20l2, Iws1, Kansl2, Kat7, Kdm1a, Kdm4a, Klhl18, Kpna1, Kpna3, Kpna6, Kpnb1,
Larp1, Lsm14b, Lzic, Mapkapk5, Mcm9, Mcmbp, Mcph1, Med1, Med17, Mettl16, Mfap1a, Mfap1b, Mga, Mief1, Mkrn2, Mphosph10, Mrfap1, Mrm2, Mrpl35, Msantd4, Msh6, Msl2, Mtf1, Mtmr9, Mtor,
Mtrex, Mtrr, Naa15, Naa30, Nanp, Ncoa5, Ncoa6, Nek4, Nfatc3, Nfkb1, Nkapd1, Nmt1, Nol11, Nrf1, Nsd1, Nufip1, Nup205, Obi1, Ogfod1, Pabir1, Palb2, Pank2, Paxip1, Pbrm1, Pde12,
Pdxdc1, Phaf1, Phax, Pigm, Pithd1, Pogk, Polr1b, Polr2d, Polr3c, Pom121, Ppp1r15b, Ppp1r3d, Ppp1r8, Prdm4, Prkar2a, Prpf40a, Prr14l, Prr3, Prune1, Psmd1, Psme3, Purb, Pus7, Rad1, Rae1,
Ralgapb, Rbbp5, Rbm15b, Rfwd3, Riox1, Rnf111, Rnf169, Rnf185, Rnf20, Rnf216, Rnf40, Rnf6, Rpf1, Rpl7l1, Rpp14, Rpp38, Rprd2, Rrp1b, Rsbn1l, Rundc1, Sacm1l, Sap130, Sap30l, Sart3, Sbno1,
Scaf4, Scyl3, Sdad1, Sec23ip, Senp1, Setd2, Sf3a1, Sf3b3, Shoc2, Slain2, Slc30a5, Smc1a, Smc3, Smcr8, Smg7, Smu1, Socs6, Socs7, Sp3, Sprtn, Spty2d1, Srp68, Srrd, Supt16, Surf6,
Tada1, Taf2, Tasor2, Tbccd1, Tbl2, Tcf20, Tecpr2, Terf2, Tex10, Thrap3, Thumpd3, Tm9sf4, Tmem183a, Tmem248, Tnpo3, Tomm70a, Topors, Trim13, Trim32, Trim35, Tti1, Tti2, Tyw2, Uba3, Ube2g1,
Ubiad1, Ubn1, Ubp1, Upf2, Usp1, Usp10, Usp38, Usp39, Usp42, Usp7, Utp25, Virma, Vkorc1l1, Vma12, Vps37a, Vta1, Wapl, Wdcp, Wdr20, Wdr20rt, Wdr33, Wdr47, Wdr53, Wdr82, Wipf2,
Xpo5, Yy1, Zbed4, Zbtb2, Zbtb24, Zbtb35, Zbtb39, Zbtb6, Zc3h10, Zdhhc5, Zfp1, Zfp105, Zfp128, Zfp143, Zfp174, Zfp263, Zfp317, Zfp318, Zfp322a, Zfp329, Zfp458, Zfp459, Zfp507, Zfp526, Zfp553,
Zfp574, Zfp623, Zfp661, Zfp689, Zfp712, Zfp729a, Zfp729b, Zfp746, Zfp748, Zfp759, Zfp763, Zfp777, Zfp78, Zfp780b, Zfp786, Zfp790, Zfp830, Zfp957, Zfr, Zfy1, Zfy2, Zkscan5, Zscan21, Zscan22, Zscan29,
Zw10, Zzz3

Transcription factor: Zfp398 (zinc finger protein 398)
